Organism: Homo sapiens
Source: DisGeNET, curated associations
Class: Neoplastic Process

Associated genes (4):
- CCND1 (cyclin D1): score 0.30; CTD; 1 papers
- CTNNB1 (catenin beta 1): score 0.30; CTD; 1 papers
- KRAS (KRas proto-oncogene, GTPase): score 0.30; CTD; 1 papers
- KRT20 (keratin 20): score 0.30; CTD; 1 papers

Disease: Cecal Neoplasms
UMLS: C0007528
